Organism: Homo sapiens
Source: miEAA, GO Annotations indirect mature

microRNAs (1478):
hsa-let-7a-3p, hsa-let-7a-5p, hsa-let-7b-3p, hsa-let-7b-5p, hsa-let-7c-3p, hsa-let-7c-5p, hsa-let-7d-5p, hsa-let-7e-5p, hsa-let-7f-1-3p, hsa-let-7f-2-3p, hsa-let-7f-5p, hsa-let-7g-5p, hsa-let-7i-5p, hsa-miR-1-3p, hsa-miR-101-3p, hsa-miR-101-5p, hsa-miR-103a-3p, hsa-miR-105-5p, hsa-miR-106a-3p, hsa-miR-106a-5p, hsa-miR-106b-5p, hsa-miR-107, hsa-miR-10a-3p, hsa-miR-10a-5p, hsa-miR-10b-5p,
hsa-miR-1178-5p, hsa-miR-1179, hsa-miR-1180-5p, hsa-miR-1182, hsa-miR-1184, hsa-miR-1185-1-3p, hsa-miR-1185-2-3p, hsa-miR-1185-5p, hsa-miR-1193, hsa-miR-1197, hsa-miR-1199-3p, hsa-miR-1199-5p, hsa-miR-1200, hsa-miR-1203, hsa-miR-1207-3p, hsa-miR-1207-5p, hsa-miR-1208, hsa-miR-122-3p, hsa-miR-122-5p, hsa-miR-1224-3p, hsa-miR-1225-3p, hsa-miR-1226-3p, hsa-miR-1226-5p, hsa-miR-1227-3p, hsa-miR-1228-3p,
hsa-miR-1229-5p, hsa-miR-122b-3p, hsa-miR-122b-5p, hsa-miR-1233-3p, hsa-miR-1233-5p, hsa-miR-1236-3p, hsa-miR-124-3p, hsa-miR-1244, hsa-miR-1245a, hsa-miR-1247-3p, hsa-miR-1248, hsa-miR-1249-5p, hsa-miR-1250-3p, hsa-miR-1252-3p, hsa-miR-1252-5p, hsa-miR-1253, hsa-miR-1255a, hsa-miR-1255b-5p, hsa-miR-1256, hsa-miR-1257, hsa-miR-125a-3p, hsa-miR-125a-5p, hsa-miR-125b-5p, hsa-miR-126-3p, hsa-miR-126-5p,
hsa-miR-1260a, hsa-miR-1260b, hsa-miR-1261, hsa-miR-1262, hsa-miR-1264, hsa-miR-1265, hsa-miR-1267, hsa-miR-1268a, hsa-miR-1268b, hsa-miR-127-5p, hsa-miR-1271-3p, hsa-miR-1271-5p, hsa-miR-1272, hsa-miR-1273h-5p, hsa-miR-1275, hsa-miR-1276, hsa-miR-1277-5p, hsa-miR-1278, hsa-miR-128-1-5p, hsa-miR-128-2-5p, hsa-miR-128-3p, hsa-miR-1281, hsa-miR-1283, hsa-miR-1284, hsa-miR-1285-3p,
hsa-miR-1289, hsa-miR-129-5p, hsa-miR-1290, hsa-miR-1294, hsa-miR-1295b-5p, hsa-miR-1296-5p, hsa-miR-1297, hsa-miR-1299, hsa-miR-1301-3p, hsa-miR-1302, hsa-miR-1303, hsa-miR-1304-3p, hsa-miR-1304-5p, hsa-miR-1305, hsa-miR-1306-5p, hsa-miR-1307-3p, hsa-miR-130a-3p, hsa-miR-130b-3p, hsa-miR-130b-5p, hsa-miR-132-3p, hsa-miR-1321, hsa-miR-1323, hsa-miR-1324, hsa-miR-133a-3p, hsa-miR-133b,
hsa-miR-134-5p, hsa-miR-1343-3p, hsa-miR-1343-5p, hsa-miR-135a-3p, hsa-miR-135a-5p, hsa-miR-137-3p, hsa-miR-138-2-3p, hsa-miR-139-5p, hsa-miR-140-3p, hsa-miR-140-5p, hsa-miR-141-5p, hsa-miR-142-3p, hsa-miR-142-5p, hsa-miR-143-3p, hsa-miR-143-5p, hsa-miR-144-3p, hsa-miR-145-3p, hsa-miR-145-5p, hsa-miR-1468-3p, hsa-miR-146a-3p, hsa-miR-146a-5p, hsa-miR-146b-5p, hsa-miR-1470, hsa-miR-148a-3p, hsa-miR-148b-3p,
hsa-miR-149-3p, hsa-miR-149-5p, hsa-miR-150-5p, hsa-miR-151a-5p, hsa-miR-152-3p, hsa-miR-153-5p, hsa-miR-154-3p, hsa-miR-155-5p, hsa-miR-15a-5p, hsa-miR-15b-3p, hsa-miR-15b-5p, hsa-miR-16-1-3p, hsa-miR-16-2-3p, hsa-miR-16-5p, hsa-miR-17-5p, hsa-miR-181a-2-3p, hsa-miR-181a-5p, hsa-miR-181b-2-3p, hsa-miR-181b-3p, hsa-miR-181b-5p, hsa-miR-181c-3p, hsa-miR-181c-5p, hsa-miR-181d-5p, hsa-miR-182-5p, hsa-miR-1827,
hsa-miR-183-3p, hsa-miR-183-5p, hsa-miR-185-3p, hsa-miR-185-5p, hsa-miR-186-3p, hsa-miR-186-5p, hsa-miR-187-5p, hsa-miR-188-3p, hsa-miR-18a-3p, hsa-miR-18a-5p, hsa-miR-18b-3p, hsa-miR-18b-5p, hsa-miR-1908-3p, hsa-miR-1908-5p, hsa-miR-190a-3p, hsa-miR-191-5p, hsa-miR-1910-3p, hsa-miR-1911-5p, hsa-miR-1912-3p, hsa-miR-1914-3p, hsa-miR-1915-3p, hsa-miR-192-3p, hsa-miR-192-5p, hsa-miR-193a-3p, hsa-miR-193a-5p,
hsa-miR-193b-3p, hsa-miR-193b-5p, hsa-miR-195-3p, hsa-miR-195-5p, hsa-miR-196a-3p, hsa-miR-196a-5p, hsa-miR-196b-3p, hsa-miR-196b-5p, hsa-miR-197-3p, hsa-miR-197-5p, hsa-miR-1972, hsa-miR-1976, hsa-miR-199a-3p, hsa-miR-199a-5p, hsa-miR-199b-3p, hsa-miR-19a-3p, hsa-miR-19a-5p, hsa-miR-19b-1-5p, hsa-miR-19b-2-5p, hsa-miR-19b-3p, hsa-miR-200b-3p, hsa-miR-200c-3p, hsa-miR-202-3p, hsa-miR-202-5p, hsa-miR-203a-3p,
hsa-miR-203a-5p, hsa-miR-203b-3p, hsa-miR-203b-5p, hsa-miR-204-5p, hsa-miR-205-3p, hsa-miR-205-5p, hsa-miR-2052, hsa-miR-206, hsa-miR-20a-5p, hsa-miR-20b-5p, hsa-miR-21-3p, hsa-miR-21-5p, hsa-miR-210-3p, hsa-miR-211-3p, hsa-miR-211-5p, hsa-miR-2110, hsa-miR-2113, hsa-miR-2115-3p, hsa-miR-2116-3p, hsa-miR-212-3p, hsa-miR-212-5p, hsa-miR-214-3p, hsa-miR-214-5p, hsa-miR-215-5p, hsa-miR-216a-3p,
hsa-miR-216b-3p, hsa-miR-216b-5p, hsa-miR-217-5p, hsa-miR-218-1-3p, hsa-miR-218-5p, hsa-miR-219b-3p, hsa-miR-221-3p, hsa-miR-222-3p, hsa-miR-223-3p, hsa-miR-223-5p, hsa-miR-224-3p, hsa-miR-224-5p, hsa-miR-2276-3p, hsa-miR-2276-5p, hsa-miR-2277-3p, hsa-miR-2278, hsa-miR-2355-3p, hsa-miR-2355-5p, hsa-miR-2392, hsa-miR-23a-3p, hsa-miR-23a-5p, hsa-miR-23b-3p, hsa-miR-23b-5p, hsa-miR-24-1-5p, hsa-miR-24-2-5p,
hsa-miR-24-3p, hsa-miR-2467-3p, hsa-miR-25-3p, hsa-miR-25-5p, hsa-miR-2681-3p, hsa-miR-2681-5p, hsa-miR-26a-1-3p, hsa-miR-26a-2-3p, hsa-miR-26a-5p, hsa-miR-26b-3p, hsa-miR-26b-5p, hsa-miR-27a-3p, hsa-miR-27a-5p, hsa-miR-27b-3p, hsa-miR-27b-5p, hsa-miR-28-3p, hsa-miR-28-5p, hsa-miR-2909, hsa-miR-296-3p, hsa-miR-297, hsa-miR-298, hsa-miR-299-3p, hsa-miR-299-5p, hsa-miR-29a-3p, hsa-miR-29b-1-5p,
hsa-miR-29b-2-5p, hsa-miR-29b-3p, hsa-miR-29c-3p, hsa-miR-300, hsa-miR-301a-3p, hsa-miR-301b-3p, hsa-miR-302a-3p, hsa-miR-302a-5p, hsa-miR-302b-3p, hsa-miR-302c-3p, hsa-miR-302d-3p, hsa-miR-302e, hsa-miR-302f, hsa-miR-3064-5p, hsa-miR-3065-3p, hsa-miR-3065-5p, hsa-miR-3074-5p, hsa-miR-30a-5p, hsa-miR-30b-3p, hsa-miR-30b-5p, hsa-miR-30c-1-3p, hsa-miR-30c-2-3p, hsa-miR-30c-5p, hsa-miR-30d-5p, hsa-miR-30e-5p,
hsa-miR-31-5p, hsa-miR-3116, hsa-miR-3118, hsa-miR-3119, hsa-miR-3120-3p, hsa-miR-3121-3p, hsa-miR-3123, hsa-miR-3124-3p, hsa-miR-3124-5p, hsa-miR-3126-5p, hsa-miR-3127-3p, hsa-miR-3127-5p, hsa-miR-3129-5p, hsa-miR-3132, hsa-miR-3133, hsa-miR-3135a, hsa-miR-3135b, hsa-miR-3136-5p, hsa-miR-3139, hsa-miR-3140-3p, hsa-miR-3140-5p, hsa-miR-3145-3p, hsa-miR-3146, hsa-miR-3147, hsa-miR-3148,
hsa-miR-3149, hsa-miR-3150a-3p, hsa-miR-3150b-3p, hsa-miR-3152-3p, hsa-miR-3153, hsa-miR-3154, hsa-miR-3155a, hsa-miR-3155b, hsa-miR-3156-3p, hsa-miR-3157-3p, hsa-miR-3157-5p, hsa-miR-3159, hsa-miR-3160-5p, hsa-miR-3163, hsa-miR-3167, hsa-miR-3170, hsa-miR-3173-3p, hsa-miR-3174, hsa-miR-3175, hsa-miR-3178, hsa-miR-3180, hsa-miR-3180-3p, hsa-miR-3180-5p, hsa-miR-3182, hsa-miR-3183,
hsa-miR-3184-3p, hsa-miR-3184-5p, hsa-miR-3185, hsa-miR-3187-3p, hsa-miR-3187-5p, hsa-miR-3189-3p, hsa-miR-3189-5p, hsa-miR-3190-5p, hsa-miR-3194-3p, hsa-miR-3194-5p, hsa-miR-3196, hsa-miR-3197, hsa-miR-3198, hsa-miR-3199, hsa-miR-32-3p, hsa-miR-32-5p, hsa-miR-3201, hsa-miR-3202, hsa-miR-320a-3p, hsa-miR-320b, hsa-miR-323a-5p, hsa-miR-323b-3p, hsa-miR-323b-5p, hsa-miR-324-3p, hsa-miR-324-5p,
hsa-miR-326, hsa-miR-328-3p, hsa-miR-329-3p, hsa-miR-330-3p, hsa-miR-331-3p, hsa-miR-335-3p, hsa-miR-335-5p, hsa-miR-337-3p, hsa-miR-339-5p, hsa-miR-33a-5p, hsa-miR-33b-3p, hsa-miR-33b-5p, hsa-miR-340-3p, hsa-miR-340-5p, hsa-miR-342-3p, hsa-miR-345-3p, hsa-miR-345-5p, hsa-miR-34a-5p, hsa-miR-34b-3p, hsa-miR-34c-3p, hsa-miR-34c-5p, hsa-miR-3529-3p, hsa-miR-3605-5p, hsa-miR-3606-3p, hsa-miR-3609,
hsa-miR-361-3p, hsa-miR-3612, hsa-miR-3613-3p, hsa-miR-3614-3p, hsa-miR-3615, hsa-miR-3616-3p, hsa-miR-3616-5p, hsa-miR-3617-3p, hsa-miR-3617-5p, hsa-miR-3619-5p, hsa-miR-362-3p, hsa-miR-362-5p, hsa-miR-3620-3p, hsa-miR-3621, hsa-miR-3622a-3p, hsa-miR-3622b-3p, hsa-miR-363-3p, hsa-miR-3646, hsa-miR-3649, hsa-miR-3650, hsa-miR-3652, hsa-miR-3654, hsa-miR-3655, hsa-miR-3659, hsa-miR-365a-5p,
hsa-miR-365b-5p, hsa-miR-3661, hsa-miR-3662, hsa-miR-3663-3p, hsa-miR-3663-5p, hsa-miR-3666, hsa-miR-3667-3p, hsa-miR-3668, hsa-miR-367-3p, hsa-miR-367-5p, hsa-miR-3672, hsa-miR-3674, hsa-miR-3675-3p, hsa-miR-3679-5p, hsa-miR-3680-3p, hsa-miR-3681-3p, hsa-miR-3685, hsa-miR-3689a-3p, hsa-miR-3689b-3p, hsa-miR-3689c, hsa-miR-3689d, hsa-miR-3691-3p, hsa-miR-3691-5p, hsa-miR-3692-5p, hsa-miR-370-3p,
hsa-miR-370-5p, hsa-miR-3714, hsa-miR-371a-5p, hsa-miR-371b-3p, hsa-miR-371b-5p, hsa-miR-372-3p, hsa-miR-372-5p, hsa-miR-373-3p, hsa-miR-373-5p, hsa-miR-375-3p, hsa-miR-376b-5p, hsa-miR-376c-5p, hsa-miR-377-3p, hsa-miR-377-5p, hsa-miR-378a-3p, hsa-miR-378a-5p, hsa-miR-378j, hsa-miR-380-3p, hsa-miR-380-5p, hsa-miR-381-3p, hsa-miR-382-3p, hsa-miR-382-5p, hsa-miR-383-3p, hsa-miR-383-5p, hsa-miR-384,
hsa-miR-3907, hsa-miR-3908, hsa-miR-3909, hsa-miR-3912-5p, hsa-miR-3913-3p, hsa-miR-3914, hsa-miR-3918, hsa-miR-3924, hsa-miR-3925-5p, hsa-miR-3926, hsa-miR-3927-3p, hsa-miR-3927-5p, hsa-miR-3928-5p, hsa-miR-3929, hsa-miR-3934-3p, hsa-miR-3934-5p, hsa-miR-3936, hsa-miR-3938, hsa-miR-3939, hsa-miR-3940-3p, hsa-miR-3941, hsa-miR-3942-3p, hsa-miR-3942-5p, hsa-miR-3943, hsa-miR-3944-5p,
hsa-miR-3945, hsa-miR-3974, hsa-miR-3976, hsa-miR-3978, hsa-miR-409-5p, hsa-miR-410-3p, hsa-miR-410-5p, hsa-miR-411-5p, hsa-miR-412-3p, hsa-miR-421, hsa-miR-423-3p, hsa-miR-423-5p, hsa-miR-424-5p, hsa-miR-425-5p, hsa-miR-4251, hsa-miR-4252, hsa-miR-4253, hsa-miR-4254, hsa-miR-4256, hsa-miR-4257, hsa-miR-4261, hsa-miR-4262, hsa-miR-4264, hsa-miR-4266, hsa-miR-4267,
hsa-miR-4269, hsa-miR-4270, hsa-miR-4271, hsa-miR-4274, hsa-miR-4275, hsa-miR-4276, hsa-miR-4278, hsa-miR-4279, hsa-miR-4281, hsa-miR-4282, hsa-miR-4284, hsa-miR-4286, hsa-miR-4287, hsa-miR-429, hsa-miR-4291, hsa-miR-4292, hsa-miR-4293, hsa-miR-4294, hsa-miR-4295, hsa-miR-4297, hsa-miR-4298, hsa-miR-4299, hsa-miR-4301, hsa-miR-4303, hsa-miR-4306,
hsa-miR-4308, hsa-miR-4309, hsa-miR-431-5p, hsa-miR-4310, hsa-miR-4311, hsa-miR-4319, hsa-miR-432-5p, hsa-miR-4320, hsa-miR-4324, hsa-miR-4328, hsa-miR-4330, hsa-miR-4418, hsa-miR-4420, hsa-miR-4421, hsa-miR-4422, hsa-miR-4423-5p, hsa-miR-4425, hsa-miR-4426, hsa-miR-4428, hsa-miR-4430, hsa-miR-4432, hsa-miR-4433a-3p, hsa-miR-4433a-5p, hsa-miR-4433b-5p, hsa-miR-4434,
hsa-miR-4435, hsa-miR-4437, hsa-miR-4438, hsa-miR-4439, hsa-miR-4441, hsa-miR-4442, hsa-miR-4446-3p, hsa-miR-4446-5p, hsa-miR-4447, hsa-miR-4451, hsa-miR-4452, hsa-miR-4455, hsa-miR-4458, hsa-miR-4460, hsa-miR-4465, hsa-miR-4466, hsa-miR-4468, hsa-miR-4469, hsa-miR-4470, hsa-miR-4471, hsa-miR-4472, hsa-miR-4473, hsa-miR-4474-5p, hsa-miR-4476, hsa-miR-4478,
hsa-miR-448, hsa-miR-4480, hsa-miR-4482-3p, hsa-miR-4484, hsa-miR-4485-5p, hsa-miR-4486, hsa-miR-4487, hsa-miR-4492, hsa-miR-4493, hsa-miR-4494, hsa-miR-4496, hsa-miR-4497, hsa-miR-4498, hsa-miR-449a, hsa-miR-449b-3p, hsa-miR-4500, hsa-miR-4501, hsa-miR-4503, hsa-miR-4505, hsa-miR-450a-2-3p, hsa-miR-450b-3p, hsa-miR-450b-5p, hsa-miR-4510, hsa-miR-4511, hsa-miR-4512,
hsa-miR-4513, hsa-miR-4514, hsa-miR-4516, hsa-miR-4517, hsa-miR-4519, hsa-miR-451a, hsa-miR-451b, hsa-miR-4520-3p, hsa-miR-4521, hsa-miR-4524a-3p, hsa-miR-4524a-5p, hsa-miR-4524b-5p, hsa-miR-4525, hsa-miR-4528, hsa-miR-4530, hsa-miR-4531, hsa-miR-4533, hsa-miR-4537, hsa-miR-4539, hsa-miR-454-3p, hsa-miR-454-5p, hsa-miR-455-3p, hsa-miR-4634, hsa-miR-4635, hsa-miR-4638-3p,
hsa-miR-4638-5p, hsa-miR-4639-3p, hsa-miR-4643, hsa-miR-4644, hsa-miR-4645-3p, hsa-miR-4647, hsa-miR-4648, hsa-miR-4649-3p, hsa-miR-4649-5p, hsa-miR-4650-3p, hsa-miR-4651, hsa-miR-4652-3p, hsa-miR-4653-3p, hsa-miR-4656, hsa-miR-4658, hsa-miR-4659a-3p, hsa-miR-4659b-3p, hsa-miR-4660, hsa-miR-4661-3p, hsa-miR-4662a-3p, hsa-miR-4662b, hsa-miR-4663, hsa-miR-4665-5p, hsa-miR-4666a-3p, hsa-miR-4666a-5p,
hsa-miR-4667-3p, hsa-miR-4667-5p, hsa-miR-4668-3p, hsa-miR-4668-5p, hsa-miR-4669, hsa-miR-4671-3p, hsa-miR-4675, hsa-miR-4676-5p, hsa-miR-4681, hsa-miR-4684-3p, hsa-miR-4684-5p, hsa-miR-4685-3p, hsa-miR-4685-5p, hsa-miR-4688, hsa-miR-4689, hsa-miR-4691-3p, hsa-miR-4691-5p, hsa-miR-4692, hsa-miR-4693-3p, hsa-miR-4694-3p, hsa-miR-4695-3p, hsa-miR-4695-5p, hsa-miR-4697-3p, hsa-miR-4698, hsa-miR-4699-5p,
hsa-miR-4700-5p, hsa-miR-4701-3p, hsa-miR-4701-5p, hsa-miR-4703-3p, hsa-miR-4703-5p, hsa-miR-4704-3p, hsa-miR-4704-5p, hsa-miR-4706, hsa-miR-4708-3p, hsa-miR-4708-5p, hsa-miR-4709-3p, hsa-miR-4709-5p, hsa-miR-4710, hsa-miR-4711-5p, hsa-miR-4713-5p, hsa-miR-4714-3p, hsa-miR-4715-3p, hsa-miR-4717-5p, hsa-miR-4719, hsa-miR-4720-3p, hsa-miR-4720-5p, hsa-miR-4721, hsa-miR-4722-3p, hsa-miR-4722-5p, hsa-miR-4723-3p,
hsa-miR-4723-5p, hsa-miR-4724-5p, hsa-miR-4725-3p, hsa-miR-4726-3p, hsa-miR-4728-5p, hsa-miR-4731-5p, hsa-miR-4732-3p, hsa-miR-4732-5p, hsa-miR-4733-5p, hsa-miR-4734, hsa-miR-4735-3p, hsa-miR-4739, hsa-miR-4741, hsa-miR-4742-3p, hsa-miR-4743-3p, hsa-miR-4743-5p, hsa-miR-4749-5p, hsa-miR-4750-3p, hsa-miR-4752, hsa-miR-4755-3p, hsa-miR-4755-5p, hsa-miR-4756-3p, hsa-miR-4756-5p, hsa-miR-4757-5p, hsa-miR-4758-3p,
hsa-miR-4760-3p, hsa-miR-4761-3p, hsa-miR-4761-5p, hsa-miR-4762-3p, hsa-miR-4763-3p, hsa-miR-4766-5p, hsa-miR-4767, hsa-miR-4768-3p, hsa-miR-4768-5p, hsa-miR-4769-3p, hsa-miR-4770, hsa-miR-4771, hsa-miR-4772-3p, hsa-miR-4775, hsa-miR-4776-3p, hsa-miR-4778-3p, hsa-miR-4779, hsa-miR-4782-5p, hsa-miR-4784, hsa-miR-4785, hsa-miR-4786-5p, hsa-miR-4789-3p, hsa-miR-4789-5p, hsa-miR-4790-5p, hsa-miR-4793-3p,
hsa-miR-4794, hsa-miR-4795-3p, hsa-miR-4795-5p, hsa-miR-4796-3p, hsa-miR-4797-5p, hsa-miR-4799-5p, hsa-miR-4802-3p, hsa-miR-4802-5p, hsa-miR-4803, hsa-miR-4804-3p, hsa-miR-483-3p, hsa-miR-483-5p, hsa-miR-484, hsa-miR-485-5p, hsa-miR-487a-3p, hsa-miR-487a-5p, hsa-miR-487b-3p, hsa-miR-487b-5p, hsa-miR-488-3p, hsa-miR-488-5p, hsa-miR-489-3p, hsa-miR-490-3p, hsa-miR-492, hsa-miR-493-3p, hsa-miR-493-5p,
hsa-miR-494-3p, hsa-miR-494-5p, hsa-miR-495-3p, hsa-miR-495-5p, hsa-miR-497-3p, hsa-miR-497-5p, hsa-miR-498-5p, hsa-miR-499a-3p, hsa-miR-499b-3p, hsa-miR-499b-5p, hsa-miR-5000-5p, hsa-miR-5001-5p, hsa-miR-5002-5p, hsa-miR-5003-3p, hsa-miR-5003-5p, hsa-miR-5006-3p, hsa-miR-5007-3p, hsa-miR-5007-5p, hsa-miR-5008-5p, hsa-miR-500a-3p, hsa-miR-500a-5p, hsa-miR-500b-3p, hsa-miR-500b-5p, hsa-miR-501-5p, hsa-miR-5010-3p,
hsa-miR-5010-5p, hsa-miR-5011-5p, hsa-miR-502-5p, hsa-miR-503-5p, hsa-miR-504-3p, hsa-miR-504-5p, hsa-miR-5047, hsa-miR-505-3p, hsa-miR-505-5p, hsa-miR-506-5p, hsa-miR-507, hsa-miR-508-3p, hsa-miR-508-5p, hsa-miR-5087, hsa-miR-5088-3p, hsa-miR-5089-5p, hsa-miR-509-3-5p, hsa-miR-509-3p, hsa-miR-509-5p, hsa-miR-5091, hsa-miR-5094, hsa-miR-511-3p, hsa-miR-512-3p, hsa-miR-513a-3p, hsa-miR-513a-5p,
hsa-miR-513b-3p, hsa-miR-513c-3p, hsa-miR-515-3p, hsa-miR-515-5p, hsa-miR-516a-5p, hsa-miR-516b-5p, hsa-miR-5186, hsa-miR-5189-3p, hsa-miR-5189-5p, hsa-miR-518a-5p, hsa-miR-5190, hsa-miR-5191, hsa-miR-5193, hsa-miR-5194, hsa-miR-5195-5p, hsa-miR-5196-3p, hsa-miR-5197-3p, hsa-miR-5197-5p, hsa-miR-519a-3p, hsa-miR-519b-3p, hsa-miR-519c-3p, hsa-miR-519d-3p, hsa-miR-519d-5p, hsa-miR-519e-3p, hsa-miR-519e-5p,
hsa-miR-520a-3p, hsa-miR-520a-5p, hsa-miR-520b-3p, hsa-miR-520c-3p, hsa-miR-520d-3p, hsa-miR-520d-5p, hsa-miR-520e-3p, hsa-miR-520f-3p, hsa-miR-520g-3p, hsa-miR-520h, hsa-miR-522-3p, hsa-miR-524-5p, hsa-miR-525-5p, hsa-miR-526b-3p, hsa-miR-526b-5p, hsa-miR-527, hsa-miR-532-3p, hsa-miR-532-5p, hsa-miR-539-5p, hsa-miR-541-3p, hsa-miR-542-3p, hsa-miR-543, hsa-miR-544a, hsa-miR-544b, hsa-miR-545-5p,
hsa-miR-548a-3p, hsa-miR-548a-5p, hsa-miR-548aa, hsa-miR-548ab, hsa-miR-548ac, hsa-miR-548ad-5p, hsa-miR-548ae-3p, hsa-miR-548ae-5p, hsa-miR-548ag, hsa-miR-548ah-3p, hsa-miR-548ah-5p, hsa-miR-548ai, hsa-miR-548aj-3p, hsa-miR-548aj-5p, hsa-miR-548ak, hsa-miR-548am-3p, hsa-miR-548am-5p, hsa-miR-548an, hsa-miR-548ao-5p, hsa-miR-548ap-3p, hsa-miR-548ap-5p, hsa-miR-548aq-3p, hsa-miR-548aq-5p, hsa-miR-548ar-3p, hsa-miR-548ar-5p,
hsa-miR-548as-3p, hsa-miR-548as-5p, hsa-miR-548at-3p, hsa-miR-548at-5p, hsa-miR-548au-5p, hsa-miR-548av-5p, hsa-miR-548aw, hsa-miR-548ax, hsa-miR-548ay-3p, hsa-miR-548ay-5p, hsa-miR-548az-3p, hsa-miR-548az-5p, hsa-miR-548b-3p, hsa-miR-548b-5p, hsa-miR-548ba, hsa-miR-548bb-3p, hsa-miR-548bb-5p, hsa-miR-548c-3p, hsa-miR-548c-5p, hsa-miR-548d-3p, hsa-miR-548d-5p, hsa-miR-548e-3p, hsa-miR-548e-5p, hsa-miR-548f-3p, hsa-miR-548f-5p,
hsa-miR-548g-5p, hsa-miR-548h-3p, hsa-miR-548h-5p, hsa-miR-548i, hsa-miR-548j-3p, hsa-miR-548j-5p, hsa-miR-548k, hsa-miR-548l, hsa-miR-548m, hsa-miR-548n, hsa-miR-548o-3p, hsa-miR-548o-5p, hsa-miR-548p, hsa-miR-548s, hsa-miR-548t-3p, hsa-miR-548t-5p, hsa-miR-548v, hsa-miR-548w, hsa-miR-548x-3p, hsa-miR-548x-5p, hsa-miR-548y, hsa-miR-548z, hsa-miR-550a-3-5p, hsa-miR-550a-3p, hsa-miR-550a-5p,
hsa-miR-550b-2-5p, hsa-miR-551a, hsa-miR-551b-3p, hsa-miR-551b-5p, hsa-miR-552-5p, hsa-miR-556-5p, hsa-miR-557, hsa-miR-5571-5p, hsa-miR-5579-5p, hsa-miR-5580-3p, hsa-miR-5580-5p, hsa-miR-5581-5p, hsa-miR-5582-3p, hsa-miR-5582-5p, hsa-miR-5583-3p, hsa-miR-5585-3p, hsa-miR-5586-3p, hsa-miR-5587-5p, hsa-miR-5588-3p, hsa-miR-5589-3p, hsa-miR-5589-5p, hsa-miR-559, hsa-miR-5590-3p, hsa-miR-5590-5p, hsa-miR-561-5p,
hsa-miR-563, hsa-miR-564, hsa-miR-567, hsa-miR-5680, hsa-miR-5681a, hsa-miR-5688, hsa-miR-5690, hsa-miR-5691, hsa-miR-5692a, hsa-miR-5692b, hsa-miR-5692c, hsa-miR-5693, hsa-miR-5694, hsa-miR-5695, hsa-miR-5697, hsa-miR-5698, hsa-miR-5699-3p, hsa-miR-5699-5p, hsa-miR-570-3p, hsa-miR-570-5p, hsa-miR-5702, hsa-miR-5703, hsa-miR-5706, hsa-miR-573, hsa-miR-5739,
hsa-miR-574-5p, hsa-miR-575, hsa-miR-577, hsa-miR-578, hsa-miR-5787, hsa-miR-580-3p, hsa-miR-580-5p, hsa-miR-582-3p, hsa-miR-582-5p, hsa-miR-584-3p, hsa-miR-584-5p, hsa-miR-585-3p, hsa-miR-588, hsa-miR-590-3p, hsa-miR-591, hsa-miR-593-3p, hsa-miR-595, hsa-miR-600, hsa-miR-603, hsa-miR-605-3p, hsa-miR-605-5p, hsa-miR-606, hsa-miR-607, hsa-miR-6073, hsa-miR-6077,
hsa-miR-6079, hsa-miR-608, hsa-miR-6081, hsa-miR-6083, hsa-miR-6085, hsa-miR-6086, hsa-miR-6088, hsa-miR-6089, hsa-miR-612, hsa-miR-6124, hsa-miR-6125, hsa-miR-6127, hsa-miR-6128, hsa-miR-6129, hsa-miR-613, hsa-miR-6130, hsa-miR-6131, hsa-miR-6133, hsa-miR-6134, hsa-miR-615-3p, hsa-miR-615-5p, hsa-miR-616-3p, hsa-miR-616-5p, hsa-miR-6165, hsa-miR-619-3p,
hsa-miR-619-5p, hsa-miR-622, hsa-miR-623, hsa-miR-624-5p, hsa-miR-625-3p, hsa-miR-625-5p, hsa-miR-627-3p, hsa-miR-629-3p, hsa-miR-630, hsa-miR-631, hsa-miR-636, hsa-miR-640, hsa-miR-641, hsa-miR-642a-3p, hsa-miR-642a-5p, hsa-miR-642b-3p, hsa-miR-642b-5p, hsa-miR-646, hsa-miR-647, hsa-miR-648, hsa-miR-649, hsa-miR-6499-3p, hsa-miR-6499-5p, hsa-miR-650, hsa-miR-6501-3p,
hsa-miR-6501-5p, hsa-miR-6502-3p, hsa-miR-6504-3p, hsa-miR-6504-5p, hsa-miR-6506-5p, hsa-miR-6507-5p, hsa-miR-6509-3p, hsa-miR-651-3p, hsa-miR-651-5p, hsa-miR-6511a-3p, hsa-miR-6511a-5p, hsa-miR-6511b-3p, hsa-miR-6511b-5p, hsa-miR-6512-3p, hsa-miR-6513-5p, hsa-miR-6514-3p, hsa-miR-6515-3p, hsa-miR-6515-5p, hsa-miR-6516-5p, hsa-miR-652-3p, hsa-miR-653-5p, hsa-miR-654-5p, hsa-miR-655-3p, hsa-miR-656-3p, hsa-miR-657,
hsa-miR-658, hsa-miR-659-3p, hsa-miR-660-3p, hsa-miR-660-5p, hsa-miR-661, hsa-miR-663a, hsa-miR-664a-5p, hsa-miR-665, hsa-miR-668-3p, hsa-miR-670-3p, hsa-miR-670-5p, hsa-miR-6715a-3p, hsa-miR-6715b-3p, hsa-miR-6715b-5p, hsa-miR-6716-5p, hsa-miR-6718-5p, hsa-miR-6720-5p, hsa-miR-6727-3p, hsa-miR-6728-3p, hsa-miR-6728-5p, hsa-miR-6729-5p, hsa-miR-6730-5p, hsa-miR-6731-3p, hsa-miR-6731-5p, hsa-miR-6732-3p,
hsa-miR-6733-3p, hsa-miR-6733-5p, hsa-miR-6734-3p, hsa-miR-6734-5p, hsa-miR-6736-3p, hsa-miR-6736-5p, hsa-miR-6738-5p, hsa-miR-6739-5p, hsa-miR-6740-3p, hsa-miR-6741-3p, hsa-miR-6741-5p, hsa-miR-6742-3p, hsa-miR-6742-5p, hsa-miR-6743-5p, hsa-miR-6744-3p, hsa-miR-6746-3p, hsa-miR-6746-5p, hsa-miR-6747-3p, hsa-miR-6747-5p, hsa-miR-6748-3p, hsa-miR-6748-5p, hsa-miR-6749-3p, hsa-miR-675-3p, hsa-miR-675-5p, hsa-miR-6750-5p,
hsa-miR-6751-3p, hsa-miR-6752-5p, hsa-miR-6753-3p, hsa-miR-6754-3p, hsa-miR-6754-5p, hsa-miR-6756-3p, hsa-miR-6756-5p, hsa-miR-6757-5p, hsa-miR-6758-5p, hsa-miR-6759-5p, hsa-miR-676-3p, hsa-miR-6760-3p, hsa-miR-6760-5p, hsa-miR-6761-5p, hsa-miR-6763-5p, hsa-miR-6764-5p, hsa-miR-6765-3p, hsa-miR-6765-5p, hsa-miR-6766-5p, hsa-miR-6768-3p, hsa-miR-6768-5p, hsa-miR-6769a-5p, hsa-miR-6769b-3p, hsa-miR-6769b-5p, hsa-miR-6770-5p,
hsa-miR-6771-3p, hsa-miR-6771-5p, hsa-miR-6772-3p, hsa-miR-6773-3p, hsa-miR-6776-5p, hsa-miR-6777-3p, hsa-miR-6778-3p, hsa-miR-6778-5p, hsa-miR-6779-3p, hsa-miR-6779-5p, hsa-miR-6780a-3p, hsa-miR-6780a-5p, hsa-miR-6780b-5p, hsa-miR-6782-5p, hsa-miR-6783-3p, hsa-miR-6783-5p, hsa-miR-6784-3p, hsa-miR-6785-5p, hsa-miR-6786-3p, hsa-miR-6787-3p, hsa-miR-6787-5p, hsa-miR-6788-5p, hsa-miR-6789-3p, hsa-miR-6789-5p, hsa-miR-6790-3p,
hsa-miR-6790-5p, hsa-miR-6791-3p, hsa-miR-6791-5p, hsa-miR-6792-3p, hsa-miR-6792-5p, hsa-miR-6793-3p, hsa-miR-6793-5p, hsa-miR-6795-3p, hsa-miR-6796-3p, hsa-miR-6797-5p, hsa-miR-6799-5p, hsa-miR-6800-3p, hsa-miR-6800-5p, hsa-miR-6801-5p, hsa-miR-6802-3p, hsa-miR-6805-3p, hsa-miR-6806-3p, hsa-miR-6807-3p, hsa-miR-6807-5p, hsa-miR-6808-3p, hsa-miR-6808-5p, hsa-miR-6810-5p, hsa-miR-6811-3p, hsa-miR-6811-5p, hsa-miR-6813-5p,
hsa-miR-6816-5p, hsa-miR-6817-3p, hsa-miR-6817-5p, hsa-miR-6818-3p, hsa-miR-6819-3p, hsa-miR-6820-5p, hsa-miR-6821-3p, hsa-miR-6822-5p, hsa-miR-6824-5p, hsa-miR-6825-5p, hsa-miR-6827-3p, hsa-miR-6827-5p, hsa-miR-6828-5p, hsa-miR-6829-3p, hsa-miR-6830-5p, hsa-miR-6831-5p, hsa-miR-6832-3p, hsa-miR-6832-5p, hsa-miR-6833-3p, hsa-miR-6834-5p, hsa-miR-6835-3p, hsa-miR-6835-5p, hsa-miR-6837-3p, hsa-miR-6837-5p, hsa-miR-6838-5p,
hsa-miR-6839-5p, hsa-miR-6840-3p, hsa-miR-6842-3p, hsa-miR-6842-5p, hsa-miR-6843-3p, hsa-miR-6845-3p, hsa-miR-6846-3p, hsa-miR-6847-3p, hsa-miR-6847-5p, hsa-miR-6848-3p, hsa-miR-6849-3p, hsa-miR-6851-5p, hsa-miR-6852-3p, hsa-miR-6852-5p, hsa-miR-6853-5p, hsa-miR-6855-3p, hsa-miR-6855-5p, hsa-miR-6856-3p, hsa-miR-6856-5p, hsa-miR-6857-3p, hsa-miR-6857-5p, hsa-miR-6858-3p, hsa-miR-6858-5p, hsa-miR-6859-3p, hsa-miR-6860,
hsa-miR-6862-3p, hsa-miR-6862-5p, hsa-miR-6864-3p, hsa-miR-6864-5p, hsa-miR-6865-3p, hsa-miR-6867-3p, hsa-miR-6867-5p, hsa-miR-6868-3p, hsa-miR-6869-5p, hsa-miR-6870-5p, hsa-miR-6871-3p, hsa-miR-6871-5p, hsa-miR-6873-3p, hsa-miR-6873-5p, hsa-miR-6875-3p, hsa-miR-6875-5p, hsa-miR-6876-5p, hsa-miR-6877-3p, hsa-miR-6877-5p, hsa-miR-6878-5p, hsa-miR-6879-3p, hsa-miR-6880-5p, hsa-miR-6881-5p, hsa-miR-6882-3p, hsa-miR-6882-5p,
hsa-miR-6883-3p, hsa-miR-6883-5p, hsa-miR-6884-3p, hsa-miR-6884-5p, hsa-miR-6887-3p, hsa-miR-6888-5p, hsa-miR-6889-3p, hsa-miR-6890-3p, hsa-miR-6890-5p, hsa-miR-6891-5p, hsa-miR-6892-3p, hsa-miR-6893-3p, hsa-miR-6893-5p, hsa-miR-6894-5p, hsa-miR-6895-3p, hsa-miR-6895-5p, hsa-miR-7-1-3p, hsa-miR-7-2-3p, hsa-miR-7-5p, hsa-miR-708-5p, hsa-miR-7106-3p, hsa-miR-7106-5p, hsa-miR-7107-3p, hsa-miR-7107-5p, hsa-miR-7110-3p,
hsa-miR-7110-5p, hsa-miR-7111-3p, hsa-miR-7111-5p, hsa-miR-7112-3p, hsa-miR-7113-3p, hsa-miR-7114-3p, hsa-miR-7114-5p, hsa-miR-7151-3p, hsa-miR-7152-3p, hsa-miR-7152-5p, hsa-miR-7153-5p, hsa-miR-7154-5p, hsa-miR-7155-5p, hsa-miR-7156-3p, hsa-miR-7157-5p, hsa-miR-7158-3p, hsa-miR-7159-3p, hsa-miR-7159-5p, hsa-miR-7160-3p, hsa-miR-7160-5p, hsa-miR-7162-3p, hsa-miR-744-3p, hsa-miR-744-5p, hsa-miR-759, hsa-miR-761,
hsa-miR-762, hsa-miR-764, hsa-miR-765, hsa-miR-766-3p, hsa-miR-766-5p, hsa-miR-767-3p, hsa-miR-769-3p, hsa-miR-769-5p, hsa-miR-770-5p, hsa-miR-7703, hsa-miR-7704, hsa-miR-7844-5p, hsa-miR-7845-5p, hsa-miR-7846-3p, hsa-miR-7847-3p, hsa-miR-7849-3p, hsa-miR-7850-5p, hsa-miR-7851-3p, hsa-miR-7852-3p, hsa-miR-7853-5p, hsa-miR-7854-3p, hsa-miR-7856-5p, hsa-miR-7973, hsa-miR-7977, hsa-miR-802,
hsa-miR-8052, hsa-miR-8053, hsa-miR-8054, hsa-miR-8055, hsa-miR-8056, hsa-miR-8058, hsa-miR-8059, hsa-miR-8060, hsa-miR-8063, hsa-miR-8064, hsa-miR-8065, hsa-miR-8066, hsa-miR-8068, hsa-miR-8070, hsa-miR-8077, hsa-miR-8079, hsa-miR-8085, hsa-miR-8086, hsa-miR-8089, hsa-miR-8485, hsa-miR-873-3p, hsa-miR-873-5p, hsa-miR-875-3p, hsa-miR-876-3p, hsa-miR-876-5p,
hsa-miR-877-3p, hsa-miR-888-5p, hsa-miR-889-3p, hsa-miR-890, hsa-miR-9-3p, hsa-miR-9-5p, hsa-miR-921, hsa-miR-922, hsa-miR-924, hsa-miR-92a-2-5p, hsa-miR-92a-3p, hsa-miR-92b-3p, hsa-miR-93-3p, hsa-miR-93-5p, hsa-miR-937-5p, hsa-miR-939-3p, hsa-miR-939-5p, hsa-miR-940, hsa-miR-942-3p, hsa-miR-944, hsa-miR-95-5p, hsa-miR-9500, hsa-miR-96-3p, hsa-miR-96-5p, hsa-miR-98-3p,
hsa-miR-98-5p, hsa-miR-99a-3p, hsa-miR-99b-3p

microRNA set: late endosome (GO:0005770)
